Pathway: Ornithine Aminotransferase Deficiency (OAT Deficiency)
Species: Homo sapiens
Database: SMPDB, Enrichment Map gene sets
Identifier: SMP0000363

Genes (20):
ALDH4A1, ARG1, ASL, ASS1, CKB, CPS1, DAO, EPRS1, GAMT, GATM, GLUD1, GOT1, NOS1, OAT, OTC, P4HA3, PRODH, PYCR2, RARS2, SLC25A15
